Isolated Dandy-Walker malformation with hydrocephalus ORPHA:269212
Homo sapiens, Enrichr library Orphanet Augmented 2021

Set type: genes associated with a disease
Resource: http://www.orphadata.org/

Genes (100):
ADCY1 ADCY8 ADCYAP1R1 ADGRA1 ADGRB3 AMER2 ANK2 APLP1 ARNT2 ASCL1 ASTN1 ATP1A2 ATP2B2 ATRNL1 BRINP2 C11orf87 C14orf132 CACNG7 CERS1 CLIP3 CLVS2 CNTFR CNTN2 COL11A1 CTNND2
DCLK1 DPYSL5 DSCAM DTNA EFNB3 EFR3B ELAVL3 ELOVL2 FABP7 FAM171B FMN2 FSTL5 GAP43 GDF1 GFRA1 GRIA1 GRIA2 KCNC1 KIF1A LRFN5 LRP1B LRRC3B LRRTM3 MAB21L1 MAP1B
MAP2 MAPT MEGF10 MMP16 NCAM2 NCAN NKAIN1 NOVA1 NPAS3 NXPH1 OPCML PCDH10 PCDH19 PCDH8 PCDHA6 PCDHB10 PCDHB3 PCDHB4 PCDHGC4 PCDHGC5 PDZRN3 PLP1 PLPPR4 PLPPR5 POU3F2
POU3F3 PSD2 PTN RFX4 RGS8 SCRT1 SLC6A1 SLITRK1 SNAP25 SOX1 STMN2 STMN4 SYT1 TAFA5 TCEAL7 TMEFF2 TMEM59L TRIL TUBB2B WASF3 ZDHHC22 ZIC1 ZIC4 ZNF423 ZNF536
